failure of tooth eruption
Mus musculus, Mouse Genome Informatics, Mammalian Phenotype annotations of single-gene genotypes

inability of the teeth to grow into the oral cavity

Identifier: MP:0000121
Parent terms: is a impaired tooth eruption

Genes whose perturbation gives this phenotype (19):
- 4930453N24Rik (RIKEN cDNA 4930453N24 gene): 4930453N24Rik<din>/4930453N24Rik<din> PMID:8830097
- Ccdc154 (coiled-coil domain containing 154): Ccdc154<ntl>/Ccdc154<ntl> PMID:20121924
- Clcn7 (chloride channel, voltage-sensitive 7): Clcn7<tm1Tjj>/Clcn7<tm1Tjj> PMID:11207362; Clcn7<tm2Tjj>/Clcn7<tm2Tjj> PMID:11207362; Clcn7<tm1.1Teti>/Clcn7<tm1.1Teti> PMID:24185277; 4 more
- Csf1 (colony stimulating factor 1 (macrophage)): Csf1<tm1.2Sabw>/Csf1<tm1.2Sabw> PMID:21958845
- Csf1r (colony stimulating factor 1 receptor): Csf1r<tm1Ers>/Csf1r<tm1Ers> PMID:11756160
- Fos (Fos proto-oncogene, AP-1 transcription factor subunit): Fos<tm1Pa>/Fos<tm1Pa> PMID:1423615; Fos<tm1Wag>/Fos<tm1Wag> PMID:11069886; Fos<tm1Wag>/Fos<tm1Wag> PMID:1465144; 1 more
- Mitf (melanogenesis associated transcription factor): Mitf<Mi-Crc>/Mitf<Mi-Crc>; Mitf<Mi>/Mitf<Mi>; Mitf<Mi-Or>/Mitf<Mi-Or> PMID:11930005; 1 more
- Nkx2-3 (NK2 homeobox 3): Nkx2-3<tm1Rph>/Nkx2-3<tm1Rph> PMID:12141427
- Ostm1 (osteopetrosis associated transmembrane protein 1): Ostm1<gl>/Ostm1<gl>; Ostm1<om>/Ostm1<om> PMID:23160729
- Pax9 (paired box 9): Pax9<tm1Hpt>/Pax9<tm1Hpt> PMID:16236760; Pax9<tm1Hpt>/Pax9<tm1Rbal> PMID:16236760
- Pthlh (parathyroid hormone-like peptide): Pthlh<tm1Fbe>/Pthlh<tm1Fbe> PMID:11792564
- Slc4a2 (solute carrier family 4 (anion exchanger), member 2): Slc4a2<tm1Ges>/Slc4a2<tm1Ges> PMID:15123620
- Snx10 (sorting nexin 10): Snx10<tm1a(EUCOMM)Raba>/Snx10<tm1a(EUCOMM)Raba> PMID:25811986
- Spi1 (Spi-1 proto-oncogene): Spi1<tm1Rpd>/Spi1<tm1Rpd> PMID:17588474
- Src (src proto-oncogene, non-receptor tyrosine kinase): Src<tm1Sor>/Src<tm1Sor> PMID:1997203
- Tcirg1 (T cell, immune regulator 1, ATPase, H+ transporting, lysosomal V0 protein A3): Tcirg1<tm1Ypl>/Tcirg1<tm1Ypl> PMID:10581033
- Tnfrsf11a (tumor necrosis factor receptor superfamily, member 11a, NFKB activator): Tnfrsf11a<del8>/Tnfrsf11a<del8> PMID:15355564; Tnfrsf11a<tm1Wjb>/Tnfrsf11a<tm1Wjb> PMID:11051546; Tnfrsf11a<tm1Imx>/Tnfrsf11a<tm1Imx> PMID:10500098; 1 more
- Tnfsf11 (tumor necrosis factor (ligand) superfamily, member 11): Tnfsf11<tm1Ywc>/Tnfsf11<tm1Ywc> PMID:10984520; Tnfsf11<tm1Pngr>/Tnfsf11<tm1Pngr> PMID:11051546; Tnfsf11<tm1.2Htaka>/Tnfsf11<tm1.2Htaka> PMID:21909105; 3 more
- Traf6 (TNF receptor-associated factor 6): Traf6<tm1Mak>/Traf6<tm1Mak> PMID:10215628; Traf6<tm1Jino>/Traf6<tm1Jino> PMID:10421844
